Chromosome 5
Gallus gallus, miEAA, miRBase Chromosomes precursor

microRNAs (41):
gga-mir-12277, gga-mir-12278, gga-mir-12279, gga-mir-129-1, gga-mir-1463, gga-mir-1568, gga-mir-1578, gga-mir-1617, gga-mir-1638, gga-mir-1676, gga-mir-1703, gga-mir-1710, gga-mir-1716, gga-mir-1718, gga-mir-1725, gga-mir-1739, gga-mir-1760, gga-mir-1763b, gga-mir-1771, gga-mir-1775, gga-mir-1799, gga-mir-1800, gga-mir-1802, gga-mir-1808, gga-mir-203a,
gga-mir-203b, gga-mir-210a, gga-mir-210b, gga-mir-3532, gga-mir-6544, gga-mir-6552, gga-mir-6579-1, gga-mir-6587, gga-mir-6590, gga-mir-6598, gga-mir-6603, gga-mir-6645, gga-mir-6683, gga-mir-6685, gga-mir-6706, gga-mir-7470
